Disease: X-linked neurodevelopmental disorder with poor or absent speech and behavioral abnormalities
Species: Homo sapiens
Database: Rat Genome Database disease ontology annotations
Description: A syndromic X-linked intellectual disability characterized by global developmental delay apparent from infancy, hypotonia with delayed walking or inability to walk, severe-to-profound intellectual disability with poor or absent speech, and early-onset epilepsy that has material basis in hemizygous or heterozygous mutation in the IQSEC2 gene on chromosome Xp11. Females may be less severely affected than males.
Identifier: DOID:0070698
Synonyms: NEDXSB
Parent terms: is a syndromic X-linked intellectual disability; is a X-linked dominant disease
Evidence codes: IAGP association of genotype and phenotype

Genes annotated directly (1):
- IQSEC2 (IQ motif and Sec7 domain ArfGEF 2): IAGP from ClinVar; IAGP from OMIM; IAGP from ClinVar PMID:21686261; 1 more
